GO term: cellular response to copper ion
Species: Gallus gallus
Database: Gene Ontology annotations
Description: Any process that results in a change in state or activity of a cell (in terms of movement, secretion, enzyme production, gene expression, etc.) as a result of a copper ion stimulus.
Identifier: GO:0071280
Synonyms: cellular response to copper
Parent terms: is a response to copper ion; is a cellular response to metal ion
Child terms with annotated genes: cellular detoxification of copper ion (1)
Aspect: biological process
Evidence codes: IBA biological aspect of ancestor; IEA electronic annotation

Genes annotated directly (3):
- MT3 (metallothionein 3): involved in, IBA
- MT4 (metallothionein 4): involved in, IBA
- PRNP (prion protein): involved in, IBA

Genes annotated directly: involved in, IEA (4):
A0A8V0XAB0, AQP1, AQP2, HSF1

Further genes annotated to more specific terms (1):
- ATP7B (ATPase copper transporting beta)
